GO term: COPII vesicle coat
Species: Arabidopsis thaliana
Database: Gene Ontology annotations
Description: One of two multimeric complexes that forms a membrane vesicle coat. COPII is best characterized in S. cerevisiae, where the subunits are called Sar1p, Sec13p, Sec31p, Sec23p, and Sec24p. Vesicles with COPII coats are found associated with endoplasmic reticulum (ER) membranes at steady state.
Identifier: GO:0030127
Parent terms: is a vesicle coat; part of ER to Golgi transport vesicle membrane
Aspect: cellular component
Evidence codes: IBA biological aspect of ancestor; IEA electronic annotation

Genes annotated directly: part of, IEA; IBA (10):
- AT2G21630 (Sec23/Sec24 protein transport family protein)
- AT1G05520 (Sec23/Sec24 protein transport family protein)
- ERMO2 (Sec23/Sec24 protein transport family protein)
- AT3G23660 (Sec23/Sec24 protein transport family protein)
- AT4G14160 (Sec23/Sec24 protein transport family protein)
- CEF (uncharacterized protein)
- AT5G43670 (Sec23/Sec24 protein transport family protein)
- AT4G01810 (Sec23/Sec24 protein transport family protein)
- AT2G27460 (sec23/sec24 transport family protein)
- AT4G32640 (Sec23/Sec24 protein transport family protein)

Genes annotated directly: part of, IBA (7):
SAR2, SARA1A, AT3G63460, AT1G18830, AT3G01340, SAR1B, AT2G30050
